Organism: Homo sapiens
Source: miEAA, GO Annotations indirect mature

microRNAs (7):
hsa-let-7a-5p, hsa-let-7b-5p, hsa-miR-25-3p, hsa-miR-93-3p, hsa-let-7c-5p, hsa-miR-505-3p, hsa-miR-149-5p

microRNA set: 3'-5' DNA/RNA helicase activity (GO:0033679)
